lateral part of MPO
Mus musculus (genes given as human orthologs), Harmonizome dataset Allen Brain Atlas Adult Mouse Brain Tissue Gene Expression Profiles

Set type: tissue
Association: gene-tissue associations by differential expression of gene across tissues
Measurement: gene expression by in situ hybridization

High expression (538):
TLX2, PCDH17, TEX22, TMEM86A, METTL1, TFAP2E, NAT8, SLC13A1, IFI44L, ENO4, CCT6B, TXNDC2, PCDH8, CATSPERG, PIERCE2, ITGB3, ANKRD65, COL4A4, ANKRD1, ADAMTS18, DICER1, FXYD4, PPP1R3A, NT5C1B, RAB27B,
TRPM5, GPR62, MAGOHB, RXFP3, ENTPD1, FAM221B, ESR1, FGD6, SCML4, TRH, NDFIP1, PHETA2, TRIM55, PDZRN4, MESD, NR2C1, COLEC11, BSDC1, XRRA1, TOPORS, PHC3, PSMB8, ARL5B, CDK5RAP3, PEX7,
C17orf58, ULK3, XPC, POLA1, PLA2G4F, GPR22, GEMIN5, LMOD3, SLC25A34, RALB, PDS5B, TOX4, THAP7, GALR1, CIRBP, VCL, HAL, PGR, C4orf33, DOCK6, OR51A7, NASP, TMEM215, ARID3A, ATXN7L3B,
TCF3, CYP4A22, P2RX1, HOXA10, CRIM1, ZBTB33, CALCR, ATP7B, PNOC, DAXX, TLR8, ATXN1, TAC3, HEATR1, RPS23, ASB7, MORN1, HDGFL3, PBX1, OIT3, SSH1, RHBDD2, PCDH18, CHD1L, SIGIRR,
MAP3K11, L3MBTL1, HSD11B1, WDCP, NKAPD1, GRIK1, CCNJ, FSTL5, HK3, DCP1B, ADAM28, TEX47, ZNF846, RPS15, FBXL18, STOX1, ALDH1B1, PRMT1, NFKBID, ZFR, OTOR, DOCK2, TAAR5, PHF13, SLC67A1,
GNPDA2, LRRC25, GREB1, FRMPD2, NTS, SNAPC2, ARVCF, RPA3, CMTR1, IFT74, OR4K5, ITIH1, GRID1, CDK5RAP1, PYROXD2, AP4M1, FAIM, RHBG, MYG1, NLRC5, MKNK1, CNPY4, B3GNT1, VCPKMT, BRD1,
EEF1B2, SLC30A1, BOC, AR, CEACAM20, PTBP1, RTL3, RPL3L, CYP17A1, PHF5A, MCM4, WNT16, EFNA5, UBE3A, KLHL21, STRIP1, ARHGAP27, CADM1, RIPK1, N4BP1, AAMP, RNASE13, MAPKAPK5, IFNA4, MTTP,
COMMD8, PAFAH1B2, GDPD2, ITGB6, RNF186, SPINK5, AMACR, ACY1, BAG2, CPT1B, PUS7, XDH, CIB2, BORCS7, GABRG1, GART, PIGY, SLC44A2, GNB3, LGSN, IRF1, RWDD2A, ESR2, BORCS5, IFIT1B,
RPS21, NT5E, ZNF518A, CTH, CYB561D1, ECEL1, PIK3C2G, TBC1D10C, GALNS, FABP1, TLR9, KPRP, XPO6, BLCAP, SLC6A18, CFAP276, TMEM161B, HESX1, GRAMD1A, UGT3A1, PCDH11X, CTC1, ANKRD9, HYPK, IMPG1,
ARX, NR2F2, YDJC, CD209, ICE2, MAP6D1, PFDN4, MBD3L1, SLC16A7, WDR12, MIS12, NGB, CD99L2, REG4, RPN2, FTSJ3, TEAD4, TRPM6, TNFRSF13C, ZBTB5, KISS1R, AVP, MAP1S, SHC2, REV3L,
TXNDC11, COL4A2, GLG1, CORO1C, LTF, ZNF483, PCTP, FAM53A, TENT5A, GAL, EPO, RBM6, MEST, RBM14, GALC, CYB561D2, OXT, LGALS12, COL2A1, NCR1, TMEM190, ZFP30, UBA1, TFR2, KIF2C,
PIK3IP1, NIPAL3, ITGAL, RPS26, CPB2, SEC61A2, BRWD1, SHE, FREY1, SDK1, KTI12, INHBC, DSCAM, MAN2B2, XPO1, URI1, SPEF2, TLL2, MINAR2, COQ8B, TUBG2, BBOX1, PLA2G3, TBC1D13, ZNF383,
USP11, BLOC1S2, PEX3, ERBB4, MARCHF7, TMEM183A, ORMDL1, P3H3, CD163, PEG10, NIBAN1, ADAM30, DCLRE1B, CYB561A3, NUDT16, CEP68, SYTL4, AHCY, ZNF655, TP53BP1, CDKN2C, ERP29, CNPY3, CASD1, RFC5,
MTIF3, SZRD1, LRRC10, IL36A, EPM2AIP1, TSPO, C14orf180, SLC1A4, FGF14, FXYD6, ZNF726, COX19, HTR7, CES3, SDR16C5, LECT2, TBCK, SNX4, GABRQ, PLEKHA3, WDPCP, PRPSAP2, ARHGAP4, FBXO10, GPC3,
PIWIL2, RYBP, SPMIP10, TMED1, PNMA2, C22orf23, WT1, ZMYM5, GPR50, PRPF38A, NENF, SMARCA4, CYP1A1, BCAP29, RBM12, CHAF1A, NIPAL4, MBL2, SETD1A, MAGED1, PACC1, ZNF25, GGA2, NAGS, UNC5D,
RESP18, PNRC2, SPZ1, TRIM66, OPRK1, LRRC40, CDHR5, SLC38A10, TP73, CCSER1, ALPK3, KCNK16, P2RY2, ADCK5, PRSS50, ALDH18A1, CPLANE1, PRF1, N4BP2L1, ZFHX4, NLRP3, MEMO1, GAD2, NNAT, ISYNA1,
LRRC45, SMC6, GNL3L, SEMA3C, TTC24, MTIF2, CFAP161, ST7, ALDH3B1, ZMYM6, SSTR1, LOC728392, B3GNT8, PLAAT1, CRH, DNAH1, SHOC2, MFSD2A, SLC5A8, OR1I1, MRM2, GPALPP1, PPM1M, CATSPER3, DERL3,
HS6ST2, RRS1, CD79B, CRELD2, TMEM179, ZBTB21, CYBB, AIDA, CPSF4, TEAD2, ZFYVE27, IL18BP, TREX1, VSIG2, EXOSC7, PM20D1, RPS3, CLEC4G, MSLN, EMC8, CD200, TRPC5, ZBTB14, CIMIP6, HPGDS,
MYL2, RTL8B, TXNDC5, IL17B, SLC5A2, TCEA2, PCCA, TCERG1L, MCFD2, ASPM, CHRNA10, GUCD1, ACVRL1, C6orf163, SLC8A3, NRSN2, SRSF1, GALNT16, BEX4, SLC28A3, AMY2B, THAP4, PRPSAP1, RUNDC3B, COQ7,
CLDN22, SSBP4, RSPH3, TAAR6, SAMD14, TCF21, DDX24, PKHD1, VPS28, MYO1A, FAM50A, DBR1, GPR101, BMP10, IGF2BP1, CYB5D1, RNPEP, USP29, DONSON, ENTPD2, MARVELD2, HSF4, CISH, RPP40, TLR1,
HAP1, BPIFB1, VAT1, MPO, SHMT1, BICDL2, RRP7A, NTSR2, PAH, RNASE6, NXF1, NPB, TPO, ZNF593, FBXL4, VPS53, ARL6, ATG16L2, NPL, HDAC6, MAP3K8, DLG5, ADRA2A, FAM209B, ASIC3,
RFTN1, NAT10, IQCB1, SMARCAD1, FZD5, ZNF839, ZCCHC12, CPA4, FOXF1, GPX1, HEATR6, FNDC9, LOC81691

Low expression (535):
SIAH2 NAALADL2 SLC4A5 DCLK1 MAN2A1 OR4E2 KRT73 PSD4 PLCXD3 TIGD5 MCTS1 CLPB ARHGEF28 RHOH ZFP62 ATP2C1 BZW2 OR2V2 KIAA0825 MYBPHL RAB3IP HS1BP3 RIMS4 ELP4 RIPOR3
PRR29 ADCY1 GLRX3 FBXO46 GRAMD2A FXYD3 B3GALT4 PPP3CC TAF2 NFIB WWP1 KRT76 MYOG IRAG2 PACRG EHMT2 OTOP2 SCNN1B TMEM232 PATJ CHRNA5 HAUS3 BARX1 HKDC1 OXLD1
PRCP ZNF180 ZNF438 GTF2A1 PTCD3 TSPAN12 GNB5 KYAT3 SERPINA7 SYVN1 CDC37 MYLK3 RGS14 STK39 CPS1 PHF24 VPS13A PAIP1 MTHFD2L NUAK2 MOS MLXIP SLC25A46 OR8D4 RWDD1
SYDE1 STRIP2 AGTPBP1 RAB5C RIGI MBD1 P3H2 KAZALD1 KCNJ11 SMC2 TUBD1 YAE1 MAGEB18 GPCPD1 RHOU FBXL15 ENO1 ADORA1 LSMEM1 ZKSCAN3 GPR151 TMEM45A KCNJ3 THG1L CACNA1S
TRIM33 TTPA STAG1 GFOD1 GTPBP1 HERPUD2 SLC34A3 SEPTIN5 OR51T1 NLRP2 DNAH14 MCM2 MRPL52 TDRD9 CDON TMC2 CAPN1 MLLT10 ZMAT3 NUP133 PFKFB2 NUDT22 CXCR5 TOMM22 OTUD4
LARP7 TMEM69 ACTL6A MANBA CDK5RAP2 CCNG2 TMEM107 UBE2G1 NPNT MED20 NYAP2 BTBD8 HAS2 BRSK2 SCRN3 AVPR2 ABCD2 KDM7A CFAP221 WDR44 KIF2B PI4K2B MRPS2 CEP43 FARP1
PAN2 FBXO16 ZNF175 INTS6L RAP1B NOP10 OR7A17 WRAP53 SSTR3 MDFIC CLGN LIN28A OR4D6 C4orf50 PLXDC1 ENDOV NADK2 ME3 DPH1 TFDP2 GTF2E1 SKIC8 BLZF1 TMED6 ASAH2
SV2B EML4 ARL8B TEN1 SKI ERCC6L ERCC3 NOL10 ARMH1 ADGRA2 LIM2 DDX4 PPIL4 KIF13B CCNO GRAMD1B COBLL1 CBX6 COQ9 C5orf52 USP44 RPS6KA3 GLT1D1 CDC42BPB ADIPOR1
CDH17 ZBBX LMF1 PDE7A BICD2 ERF ELL2 TP63 ZNF559-ZNF177 NOTCH1 ITSN2 APOBEC2 AKR1C3 KCNMA1 SUCNR1 SLC25A37 NMRK2 DGLUCY LAMTOR3 SMG6 NTNG2 NOTUM C11orf87 MYO1E DDX49
DNA2 CD164L2 ZCCHC4 NFIC TMEM225 DHX16 HAPLN2 MTUS1 BAP1 KRT77 APOH UBE2D1 METTL24 PAXBP1 ZNF382 BAG5 HPGD SSU72 SWSAP1 CDV3 ZNF770 RPGRIP1 ZC3H4 OR11A1 DHRS4
SPRED2 RMND5A SCN8A KIF1C GPR12 MYOM2 SLC15A5 ABCB8 GNPTAB NRN1L MAPK13 ARHGAP10 SKA1 GNAZ TAF1B COLGALT2 KANSL1L FAM131B NCAPD3 DEXI OTC PYGO2 PACSIN3 RAD52 PCDH9
JAK2 TLL1 DCAF5 PPM1H PODN EIF1AY C6orf120 RUSC2 CPM IL5RA EIF3J TSNAXIP1 ZP3 SELENOI NEUROD1 MIX23 HNRNPR TIGAR UGT1A6 PPARGC1B SSTR5 EFCAB14 SHPK PPFIA2 TEDC2
TPCN1 AKT1S1 KRT35 DUSP12 ZNF780B ASAP1 LRRTM3 LARP6 SCRT2 FOXK2 SLC3A2 CIBAR1 NUP54 TNS4 GZMK IKZF5 LYSET TRIM45 EPN3 SYNCRIP NUDT17 RBM44 PTK7 CHCT1 SERF2
DESI2 BIN3 EHBP1 FGF17 SLC5A6 TCAIM ARL6IP6 KRT82 C3 PNPLA5 PPP1R3D SUN3 COXFA4L2 FAF1 MRGPRX1 TATDN3 PRRT3 FDXR GALNT9 EPHX3 LMAN2 FBXW5 TRAK1 CCDC60 SPA17
OVOS2P PFAS SIAH1 EXOC3L1 HDAC4 SCUBE1 TSPAN5 NOX1 ATP6V0A1 SPATA22 RNF182 PINX1 MEDAG PARP10 CFAP57 UTP14A CRIPT PIGG XKR8 KCNMB2 CYP2R1 PTAR1 RPP14 TAAR2 NQO2
SLC37A4 SGMS2 TSLIG3B PRADC1 MARK1 ACP3 TRAF1 TCF12 ADGRE1 SPICE1 PRSS56 RBFA ZBTB39 KHDC4 TBC1D9 ZSCAN30 ARAP2 TRIM71 CD177 INPP4A GJB5 PRKAA2 FOXI1 LATS2 ZBTB17
LRRFIP1 ZBTB35 FAAH ZBTB10 MMP23B UEVLD QTMAN TBC1D32 MKKS ARHGAP32 TBC1D2 LRIG2 UBA3 PGBD5 SNF8 CWF19L2 CELSR2 SYNDIG1L ATXN3 CPEB3 TSPAN9 ABHD6 NIT1 GRSF1 INSR
POLR3A MTPAP CCSER2 ZNF706 DIO2 ZNF212 SHISA4 SLC38A9 RHOBTB1 GSPT1 DOCK3 LOC100652824 SLU7 DNAJC1 PFN3 VPS26C TCEAL5 ZDHHC24 ZC3H8 XPO4 TREML2 WDTC1 IFT88 TNNI2 TTBK1
GAPDH TEX26 GTPBP3 ADAMDEC1 KMT5A POU3F4 CXXC5 MOB1B CISD3 CCDC43 PLEKHA5 CENPO KLHDC7A WLS HDAC1 MLLT6 LTB AMZ1 BTBD2 CDK6 PLIN1 EGLN3 CLEC4F GLT8D2 RBL2
CYTL1 CPEB1 RBMX PREB CDK14 CCNG1 RIBC1 GOLT1A JAG1 RBPJ CRAMP1 SORT1 ARHGEF37 AK8 POLR1B ZNF691 POLG ST6GALNAC3 PFKFB1 CCDC85B OR51F2 CYP3A7 CLEC5A TXLNA GBGT1
NCOA1 PKLR SHMT2 PDHX TRIM37 MLF1 HOXD3 VAV2 ALLC RASAL2 OPA3 MAFG HEMK2 PEDS1 PPM1B STRA6 PGS1 SOCS4 REEP4 NPAS3 UBXN1 MKNK2 KDM4C LCORL LRP4
PDGFA CKB MTHFD1 ARHGAP9 TICAM2 C16orf78 ABO URB1 CCDC13 SRGAP2
